gga-miR-1789
Gallus gallus, miRDB v6.0

Method: targets predicted by MirTarget, scored from 50 to 100; a score above 80 is most likely real

Predicted targets, score 80 to 90 (10):
AAMDC, BCL11A, E2F7, GPR19, PIBF1, RALGPS1, SIAH1, SLC25A16, SRPX2, TOR1A

Predicted targets, score 90 to 100 (7):
- AP4S1 (adaptor related protein complex 4 sigma 1 subunit)
- CHDSD (chicken D-serine dehydratase)
- DGKA (diacylglycerol kinase alpha)
- MAP1LC3A (microtubule associated protein 1 light chain 3 alpha)
- NBEA (neurobeachin)
- SLC7A6OS (solute carrier family 7 member 6 opposite strand)
- ZCCHC17 (zinc finger CCHC-type containing 17)

Transcript models since retired from RefSeq, score 80 or more (6):
- XM_015277523
- XM_015277530
- XM_015292417
- XM_015297528
- XM_015297529
- XM_015297530
